Jalili syndrome
Saccharomyces cerevisiae S288C, Alliance of Genome Resources disease annotations

A syndrome characterized by amelogenesis imperfecta and cone-rod retinal dystrophy that has material basis in homozygous or compound heterozygous mutation in CNNM4 on chromosome 2q11.2.

Identifier: DOID:0111404
Synonyms: cone rod dystrophy-amelogenesis imperfecta; cone rod dystrophy-amelogenesis imperfecta syndrome; cone-rod dystrophy and amelogenesis imperfecta
Parent terms: is a cone-rod dystrophy; is a autosomal recessive disease; is a retinitis pigmentosa; is a amelogenesis imperfecta; is a syndrome
Evidence codes: IEA electronic annotation

Associated genes (1):
- MAM3 (Mam3p): implicated via orthology, IEA based on CNNM4 (Hsa)
